Organism: Homo sapiens
Source: miEAA, NPInter precursor

microRNAs (1):
hsa-mir-6807

microRNA set: CTC-296K1.3
